GO term: nucleus (part 5 of 5)
Species: Saccharomyces cerevisiae S288C
Database: Gene Ontology annotations
Description: A membrane-bounded organelle of eukaryotic cells in which chromosomes are housed and replicated. In most cells, the nucleus contains all of the cell's chromosomes except the organellar chromosomes, and is the site of RNA synthesis and processing. In some species, or in specialized cell types, RNA metabolism or DNA replication may be absent.
Identifier: GO:0005634
Synonyms: cell nucleus
Parent terms: is a intracellular membrane-bounded organelle
Child terms with annotated genes: retrotransposon nucleocapsid (2); nuclear envelope (175); nuclear microtubule (5); nuclear lumen (732); nuclear inclusion body (1); nuclear protein-containing complex (782)
Aspect: cellular component
Further genes annotated only to more specific terms: 333
Evidence codes: EXP inferred from experiment; HDA high-throughput direct assay; IBA biological aspect of ancestor; IC inferred by curator; IDA direct assay; IEA electronic annotation; IGI genetic interaction; IMP mutant phenotype; IPI physical interaction; ISA sequence alignment; ISS sequence or structural similarity; NAS non-traceable author statement; TAS traceable author statement

Genes annotated directly, continued:
- YMR050C: located in, IDA PMID:9448009; IEA
- YMR099C: located in, HDA PMID:14562095
- YMR114C (putative peptide hydrolase): located in, HDA PMID:14562095
- YMR315W: located in, HDA PMID:14562095
- YNG1: is active in, IBA | located in, NAS PMID:17157260; IEA
- YNG2: is active in, IBA | located in, IDA PMID:10805724; IDA PMID:22932476; NAS PMID:24843044; IEA
- YNL046W: located in, HDA PMID:26928762
- YNL054W-B: located in, IDA PMID:9448009; IEA
- YNL108C: located in, HDA PMID:14562095
- YNL134C (uncharacterized protein): located in, HDA PMID:14562095
- YNL162W-A: located in, HDA PMID:14562095; IEA
- YNL284C-B: located in, IDA PMID:9448009; IEA
- YOL057W: located in, HDA PMID:14562095
- YOL103W-B: located in, IDA PMID:9448009; IEA
- YOL159C-A: located in, IDA PMID:21777356
- YOR062C: located in, HDA PMID:14562095
- YOR131C: located in, HDA PMID:14562095; IEA
- YOR142W-B: located in, IDA PMID:9448009; IEA
- YOR192C-B: located in, IDA PMID:9448009; IEA
- YOR283W: located in, HDA PMID:14562095; IEA
- YOR289W: located in, HDA PMID:14562095
- YOR342C: located in, HDA PMID:14562095; HDA PMID:22842922; IEA
- YOR343W-B: located in, IDA PMID:9448009; IEA
- YOX1: located in, IDA PMID:15282802; HDA PMID:22842922; IEA
- YPD1: is active in, IBA | located in, IDA PMID:14665464; IEA
- YPI1: is active in, IBA | located in, IDA PMID:17142459; IDA PMID:18172024; IEA
- YPK2: is active in, IBA | located in, IDA PMID:12221112
- YPL068C: located in, HDA PMID:14562095; IEA
- YPL071C: located in, HDA PMID:14562095; IEA
- YPL245W: located in, HDA PMID:14562095; IEA
- YPL247C: is active in, IBA | located in, HDA PMID:14562095; IEA
- YPL257W-B: located in, IDA PMID:9448009; IEA
- YPP1: located in, HDA PMID:26928762
- YPR1: located in, HDA PMID:14562095
- YPR127W: located in, HDA PMID:14562095; IEA
- YPR137C-B: located in, IDA PMID:9448009; IEA
- YPR158C-D: located in, IDA PMID:9448009; IEA
- YPR158W-B: located in, IDA PMID:9448009; IEA
- YPR172W: located in, HDA PMID:14562095; IEA
- YRA1: is active in, IDA PMID:11979277; IBA | located in, IEA
- YRA2: located in, IDA PMID:11390651; IEA
- YRB1: located in, IDA PMID:10825193; IEA
- YRB2: located in, IDA PMID:10684247; IDA PMID:22932476; IDA PMID:9121474; IDA PMID:9395535; 1 more
- YRB30: is active in, IBA | located in, IMP PMID:12578832; IEA
- YRF1-1: located in, IC PMID:9837911
- YRF1-2: located in, IC PMID:9837911
- YRF1-3: located in, IC PMID:9837911
- YRF1-4: located in, IC PMID:9837911
- YRF1-5: located in, IC PMID:9837911
- YRF1-6: located in, IC PMID:9837911
- YRM1: located in, HDA PMID:14562095; IEA
- YRR1: located in, HDA PMID:14562095; IEA
- YSA1: is active in, IBA | located in, HDA PMID:14562095
- YSF3: located in, NAS PMID:16618970; IEA
- YSH1 (cleavage polyadenylation factor subunit YSH1): located in, NAS PMID:12819204; IEA
- YTA7 (chromatin segregase YTA7): is active in, IBA | located in, HDA PMID:14562095; IDA PMID:19416104; HDA PMID:22842922; IDA PMID:22932476; 3 more
- YTH1: located in, NAS PMID:12819204; IDA PMID:22932476; IEA
- YTM1: located in, HDA PMID:11914276; IEA
- YVH1 (tyrosine protein phosphatase YVH1): is active in, IBA | located in, IDA PMID:19797078; IDA PMID:19797079
- ZAP1: is active in, IBA | located in, IDA PMID:10899124; EXP PMID:21799889; IEA
- ZNF1: located in, IC PMID:25673751; IEA
- ZPR1: is active in, IBA | located in, HDA PMID:22842922; IDA PMID:9852145; IEA
- ZTA1: located in, HDA PMID:14562095

Genes annotated directly: is active in, IBA (142):
- UBP2 (ubiquitin-specific protease UBP2)
- RUB1 (NEDD8 family protein RUB1)
- RPN10 (proteasome regulatory particle base subunit RPN10)
- RRT5 (Rrt5p)
- SIP2 (Sip2p)
- KAR2 (Hsp70 family ATPase KAR2)
- UBP11 (ubiquitin-specific protease UBP11)
- PSK2 (serine/threonine protein kinase PSK2)
- HMI1 (ATP-dependent 3'-5' DNA helicase)
- YTA6 (putative AAA family ATPase YTA6)
- PDC6 (indolepyruvate decarboxylase 6)
- RCN1 (Rcn1p)
- SKY1 (serine/threonine protein kinase SKY1)
- TGS1 (RNA methyltransferase)
- TUB4 (gamma-tubulin)
- NOP6 (Nop6p)
- SIP1 (Sip1p)
- YMR209C (uncharacterized protein)
- UBP1 (ubiquitin-specific protease UBP1)
- CAK1 (cyclin-dependent protein kinase-activating kinase CAK1)
- TRM1 (tRNA (guanine26-N2)-dimethyltransferase)
- GPD2 (glycerol-3-phosphate dehydrogenase (NAD(+)) GPD2)
- CTM1 (cytochrome c lysine N-methyltransferase)
- NMD3 (ribosome-binding protein NMD3)
- RKM2 (protein-lysine N-methyltransferase)
- SSB2 (Hsp70 family ATPase SSB2)
- ARC35 (Arc35p)
- MIP6 (Mip6p)
- TEF4 (translation elongation factor EF1B gamma)
- ARR2 (Arr2p)
- YOR338W (uncharacterized protein)
- UBP13 (ubiquitin-specific protease UBP13)
- SAC3 (Sac3p)
- DBP8 (ATP-dependent RNA helicase DBP8)
- GCN2 (serine/threonine-protein kinase GCN2)
- HSL7 (protein arginine N-methyltransferase)
- SMK1 (mitogen-activated protein kinase SMK1)
- YCK2 (serine/threonine protein kinase YCK2)
- GAT2 (Gat2p)
- PIN4 (Pin4p)
- RTC5 (Rtc5p)
- CKA2 (casein kinase 2 catalytic subunit CKA2)
- KDX1 (putative protein kinase KDX1)
- DPI35 (Dpi35p)
- DBP1 (putative DEAD-box ATP-dependent RNA helicase DBP1)
- UBP15 (ubiquitin-specific protease UBP15)
- YLR287C (uncharacterized protein)
- FYV8 (Fyv8p)
- UBA3 (NEDD8-activating protein UBA3)
- APC11 (anaphase promoting complex subunit 11)
- YGR201C (uncharacterized protein)
- DBP7 (putative ATP-dependent RNA helicase)
- PCL10 (Pcl10p)
- SET6 (Set6p)
- EFM1 (protein-lysine N-methyltransferase)
- LST7 (Lst7p)
- NSI1 (Nsi1p)
- YCK1 (serine/threonine protein kinase YCK1)
- PUS2 (pseudouridine synthase PUS2)
- NNK1 (protein kinase NNK1)
- TEP1 (putative phosphatidylinositol-3,4,5-trisphosphate 3-phosphatase)
- NGR1 (Ngr1p)
- RNT1 (ribonuclease III)
- SAP190 (Sap190p)
- YNL092W (S-adenosylmethionine-dependent methyltransferase)
- RNP1 (Rnp1p)
- MRK1 (putative serine/threonine protein kinase MRK1)
- UBC11 (putative E2 ubiquitin-protein ligase UBC11)
- ALK2 (protein kinase ALK2)
- HCA4 (RNA-dependent ATPase HCA4)
- RPN12 (proteasome regulatory particle lid subunit RPN12)
- SAP1 (putative AAA family ATPase SAP1)
- CIN8 (kinesin motor protein CIN8)
- SSE1 (adenyl-nucleotide exchange factor SSE1)
- WHI2 (Whi2p)
- HSL1 (protein kinase HSL1)
- PPZ2 (salt homeostasis regulator)
- MPS1 (serine/threonine/tyrosine protein kinase MPS1)
- MSH1 (mismatch repair ATPase MSH1)
- RRD2 (peptidylprolyl isomerase RRD2)
- MAK21 (RNA-binding ribosome biosynthesis protein MAK21)
- FSH3 (putative serine hydrolase)
- UBP7 (ubiquitin-specific protease UBP7)
- ASC1 (40S ribosomal protein RACK1 ASC1)
- BER1 (Ber1p)
- DXO1 (Dxo1p)
- FPK1 (serine/threonine protein kinase FPK1)
- SSZ1 (ribosome-associated complex protein SSZ1)
- PSK1 (serine/threonine protein kinase PSK1)
- DCN1 (NEDD8 ligase DCN1)
- MCK1 (serine/threonine/tyrosine protein kinase MCK1)
- UBP3 (mRNA-binding ubiquitin-specific protease UBP3)
- KCC4 (serine/threonine protein kinase)
- IKS1 (protein kinase IKS1)
- PPH22 (phosphoprotein phosphatase 2A catalytic subunit PPH22)
- TOR2 (phosphatidylinositol kinase-related protein kinase TOR2)
- PAH1 (phosphatidate phosphatase PAH1)
- EXO5 (Exo5p)
- TUB3 (alpha-tubulin TUB3)
- YGK3 (serine/threonine protein kinase YGK3)
- SAP155 (Sap155p)
- NGL1 (RNA exonuclease)
- YBR053C (regucalcin)
- TOP3 (DNA topoisomerase 3)
- PCL9 (Pcl9p)
- CPR3 (peptidylprolyl isomerase CPR3)
- SSA3 (Hsp70 family ATPase SSA3)
- HUB1 (ubiquitin-like protein HUB1)
- NUP159 (FG-nucleoporin NUP159)
- CNS1 (HSP70/90 family co-chaperone CNS1)
- FSH2 (putative serine hydrolase)
- TRL1 (tRNA ligase)
- PTK1 (putative serine/threonine protein kinase PTK1)
- CKA1 (casein kinase 2 catalytic subunit CKA1)
- KCS1 (inositol polyphosphate kinase KCS1)
- ADD66 (Add66p)
- KIN82 (putative serine/threonine protein kinase KIN82)
- TIF3 (Tif3p)
- RPS3 (40S ribosomal protein uS3 RPS3)
- CCL1 (TFIIH complex kinase subunit CCL1)
- PCH2 (Pch2p)
- UBP9 (putative ubiquitin-specific protease UBP9)
- FUN19 (Fun19p)
- ALK1 (protein kinase ALK1)
- RCK1 (putative serine/threonine protein kinase RCK1)
- KIN3 (serine/threonine protein kinase KIN3)
- SAP185 (Sap185p)
- IME4 (mRNA (N6-adenosine)-methyltransferase)
- VID27 (Vid27p)
- CLB6 (B-type cyclin CLB6)
- GIN4 (protein kinase GIN4)
- SSE2 (adenyl-nucleotide exchange factor SSE2)
- OXR1 (Oxr1p)
- VHS1 (putative serine/threonine protein kinase VHS1)
- ULP1 (SUMO protease ULP1)
- SSB1 (Hsp70 family ATPase SSB1)
- DCS2 (5'-(N(7)-methyl 5'-triphosphoguanosine)-(mRNA) diphosphatase)
- CLG1 (Clg1p)
- SAP4 (Sap4p)
- SBP1 (Sbp1p)
- PPQ1 (protein-serine/threonine phosphatase)
- ARO10 (phenylpyruvate decarboxylase ARO10)

Genes annotated directly: is active in, IBA | located in, IEA (65):
ABF2, BDF1, BDF2, BRF1, CCR4, CDC53, CET1, CGI121, CLP1, COM2, CTF18, DIF1, FAP1, HAL9, HAP5, HEK2, HMRA2, HMS1, IXR1, JHD1, KIP3, MAD3, MGA1, MIG3, MOB1,
MRD1, MSH4, PCL6, PCL8, PES4, PRE10, PRE3, PRE5, PRE9, PUL4, PUP2, RAD16, RAD3, RAD9, RDS1, REB1, RFC1, RIF1, ROX1, RPL40B, RPS31, RRN3, RRP3, RSC30, RSC58,
RSC6, SAS5, SCL1, SFH1, SKI8, SSN3, SSN8, TOS8, TYE7, UBP14, WSS1, YCG1, YJL206C, YLL054C, YPL216W

Genes annotated directly: located in, IEA (204):
AAR2, ACS1, AFT2, AIR1, AIR2, APC2, APC9, ARP6, ASA1, BDP1, BFR2, BNA1, BRR1, BTT1, BUD16, CAF120, CAF130, CAF16, CAF40, CDC21, CDC23, CDC27, CDC40, CEF1, CEP3,
CLF1, CMR3, CSE1, CST9, CTF13, CTF8, CWC2, CWC21, CWC22, CWC23, CWC27, DAD4, DBF2, DBP10, DIN7, DOC1, EBS1, ECM16, ECM22, EDS1, EGD1, EGD2, ELC1, ELP4, ENP2,
ESC1, GON7, HAP3, HAP4, HCS1, HDA1, HED1, HOP2, HOS1, HPR1, HRI1, HSK3, HUG1, HUL4, IOC2, IOC3, IOC4, ISY1, JJJ1, LCP5, LDB7, MAD2, MAK16, MAK3, MAL13,
MAM1, MET18, MET22, MEU1, MFT1, MGT1, MKS1, MLP2, MMS1, MMS4, MOT2, MTD1, NAR1, NBL1, NDC80, NDT80, NEW1, NGL2, NOT3, NOT5, NTC20, NUF2, NUP2, PCC1, PFS1,
PIF1, PLM2, POL1, POL3, POP1, POP2, POP4, POP5, POP7, PPS1, PRE8, PRP16, PRP18, PRP2, PRP22, PRP43, PRP46, PXP3, RAD2, RAD23, RAD51, RAD55, RAD57, REC102, RED1,
REG1, RFA2, RFA3, RFM1, RIF2, RNA15, RNQ1, RPN13, RPN5, RPR2, RPT1, RPT3, RPT5, RQT4, RRB1, RRM3, RRS1, RSA1, RSC1, RSC2, RSC4, RTT103, SAE3, SAS2, SAS4,
SEN15, SEN2, SEN34, SEN54, SET4, SGN1, SHU1, SHU2, SIR1, SIR3, SIR4, SKI3, SLU7, SMC2, SMI1, SNM1, SNT309, SPC29, SPC42, SPC97, SPC98, SPP2, SRB8, SRP14, SSL1,
SSN2, STI1, STU1, SUA5, TEA1, TEN1, TEX1, TFB2, TFB3, TFB4, THP2, TOF2, TRX2, UPC2, YCS4, YER084W, YGR067C, YGR219W, YGR269W, YHP1, YJR146W, YKE2, YKU70, YKU80, YLR456W,
YPL060C-A, YPR196W, ZIP1, ZIP2

Genes annotated directly: located in, ISS; IEA (4):
FAD1, NRP1, CWC15, APS1

Complexes and other annotated entities (212):
- ADA complex: located in, NAS PMID:21734642
- Anaphase-Promoting complex AMA1 variant: located in, ISS PMID:16896351
- Anaphase-Promoting Complex, CDC20 variant: located in, ISS PMID:16896351
- Anaphase-Promoting core complex: located in, TAS PMID:16896351
- ARGR-MCM1 transcription regulation complex: located in, NAS PMID:10632874
- ATR-ATRIP DNA damage-sensing kinase complex: located in, NAS PMID:23934994
- BBP-MUD2 branchpoint-binding complex: located in, NAS PMID:18375978
- BOL2-GRX3 iron-sulfur cluster assembly complex: located in, NAS PMID:32910989
- BOL2-GRX4 iron-sulfur cluster assembly complex: located in, NAS PMID:32910989
- BUR1-BUR2 kinase complex: located in, IC PMID:10982824
- cAMP-dependent protein kinase complex variant 2: located in, ISS PMID:10625697
- cAMP-dependent protein kinase complex variant 3: located in, ISS PMID:10625697
- cAMP-dependent protein kinase complex variant 4: located in, ISS PMID:10625697
- cAMP-dependent protein kinase complex variant 5: located in, ISS PMID:10625697
- cAMP-dependent protein kinase complex variant 6: located in, ISS PMID:10625697
- Carboxy-terminal domain protein kinase complex: located in, IC PMID:11118453
- Casein kinase II complex, CKA1 variant: located in, IPI PMID:11551505
- Casein kinase II complex, CKA1-CKA2 variant: located in, IC PMID:7592778
- CBF1-MET4-MET28 sulfur metabolism transcription factor complex: is active in, IDA PMID:8665859
- CBK1-MOB2 kinase complex: located in, IDA PMID:11747810
- CCAAT-binding factor complex: located in, IC PMID:16278450
- CCR4-NOT mRNA deadenylase complex: located in, IC PMID:21406554
- CDC48-SHP1 AAA ATPase complex: located in, IC PMID:32817489
- CHL1-CTF4 complex: located in, IEA
- CKM complex: located in, IC PMID:12200444
- CLB1-CDC28 kinase complex: located in, IC PMID:1849457
- CLB2-CDC28 kinase complex: located in, IC PMID:1849457
- CLB3-CDC28 kinase complex: located in, IC PMID:1427070
- CLB4-CDC28 kinase complex: located in, IC PMID:1849457
- CLB5-CDC28 kinase complex: located in, IMP PMID:8319908
- CLB6-CDC28 kinase complex: located in, IMP PMID:8319908
- Cleavage and polyadenylation specificity factor complex: located in, NAS PMID:12819204
- CLN1-CDC28 kinase complex: located in, IC PMID:2569741
- CLN2-CDC28 kinase complex: located in, IC PMID:2569741
- CLN3-CDC28 kinase complex: located in, IC PMID:2569741
- CMG helicase complex: located in, NAS PMID:25313033
- CMG-Pol epsilon complex: located in, NAS PMID:25313033
- COMPASS complex: located in, NAS PMID:11742990
- COP9 signalosome complex: located in, NAS PMID:12446563
- Core mediator complex: located in, IDA PMID:24882805
- CUL3-HRT1-ELC1-ELA1 ubiquitin ligase complex: located in, IC PMID:17296727
- CUL8-MMS1-ESC2 E3 ubiquitin ligase complex: located in, IC PMID:20139071
- CUL8-MMS1-MMS22-CTF4 E3 ubiquitin ligase complex: located in, IC PMID:20139071
- CUL8-MMS1-MMS22-ESC4 E3 ubiquitin ligase complex: located in, IC PMID:20139071
- CUL8-MMS1-ORC5 E3 ubiquitin ligase complex: located in, IC PMID:20139071
- CURI complex variant 3: located in, IPI PMID:17452446
- CYC8-TUP1 corepressor complex: located in, IDA PMID:7705659
- Cytoplasmic exosome complex, DIS3 variant: located in, IDA PMID:10465791
- DBF20-MOB1 kinase complex: located in, IC PMID:9528782
- DBF4-dependent CDC7 kinase complex: located in, IDA PMID:19013276
- DNA ligase IV complex: located in, IDA PMID:15342630
- DNA mismatch repair MutSalpha complex: is active in, HDA PMID:14562095
- DNA mismatch repair MutSbeta complex: located in, HDA PMID:14562095
- DNA polymerase alpha:primase complex: located in, IC PMID:32379761
- DNA polymerase delta complex: located in, IC PMID:26145172
- DNA polymerase epsilon complex: located in, IC PMID:16369485
- DNA polymerase zeta complex: located in, NAS PMID:19487673
- DNA replication factor C complex, CTF18 variant: is active in, IDA PMID:40021844 | located in, IC PMID:11389843
- DNA replication factor C complex, ELG1 variant: located in, IPI PMID:23499004
- DNA replication factor C complex, RAD24 variant: located in, NAS PMID:12604797
- DNA replication factor C complex, RFC1 variant: located in, IC PMID:10799539
- DNA-directed RNA Polymerase I complex: located in, IDA PMID:11251085
- DNA-directed RNA polymerase II complex: located in, NAS PMID:12746495
- DNA-directed RNA polymerase III complex: located in, NAS PMID:16362040
- DPB11-SLD3-SLD2 DNA replication complex: located in, IMP PMID:17167417
- EAF5-7-3 nucleosome disassembly/reassembly complex: located in, IDA PMID:24843044
- Elongator holoenzyme complex: located in, IDA PMID:11983171
- FACT complex: is active in, IDA PMID:38748572
- FUN30 complex: located in, IC PMID:20075079
- GAC1-GLC7 phosphatase complex: is active in, IDA PMID:10747092
- GAL3-GAL80 transcription regulation complex: located in, IDA PMID:18952899
- GAL4-GAL80 transcription repressor complex: located in, IDA PMID:18952899
- General transcription factor complex TFIID: located in, NAS PMID:12138208
- General transcription factor complex TFIIE: located in, IDA PMID:22751016
- General transcription factor complex TFIIK: located in, IC PMID:11839796
- General transcription factor TFIIF complex: located in, IDA PMID:14749386
- General transcription factor TFIIH complex: located in, IC PMID:19679665
- General transcription factor TFIIIB complex: located in, IC PMID:1458536
- General transcription factor TFIIIC complex: located in, NAS PMID:9418847
- GINS complex: located in, NAS PMID:24628792
- Global genome repair CUL3-RAD7-RAD16-ELC1 ubiquitin ligase complex: located in, IC PMID:16675952
- GRX3 iron-sulfur cluster assembly homodimer complex: located in, NAS PMID:32910989
- GRX4 iron-sulfur cluster assembly homodimer complex: located in, NAS PMID:32910989
- GRX7 iron-sulfur cluster assembly homodimer complex: located in, NAS PMID:32910989
- HAP1 transcriptional repressor complex, SSA1 variant: located in, NAS PMID:15102838
- HAP1 transcriptional repressor complex, SSA2 variant: located in, NAS PMID:15102838
- HDA1 histone deacetylase complex: located in, IC PMID:11287668
- HIR histone chaperone complex: is active in, IC PMID:16264190
- Histone acetyltransferase B: located in, IDA PMID:14761951
- Histone H2A phosphatase complex: located in, IMP PMID:16299494
- Hpa2 acetyltransferase: located in, NAS PMID:23775086
- IME1-UME6 transcription activation complex: located in, NAS PMID:8628320
- INO2-INO4 transcription activation complex: located in, IDA PMID:15455074
- INO80 chromatin remodeling complex: located in, IDA PMID:24034245
- ISW1a chromatin remodeling complex: is active in, HDA PMID:14562095; IDA PMID:36284099
- ISW1b chromatin remodeling complex: is active in, HDA PMID:14562095; IDA PMID:36284099
- ISW2 chromatin remodeling complex variant 2: located in, IC PMID:17491017
- KEOPS tRNA N6-adenosine threonylcarbamoyltransferase complex: located in, IC PMID:16564010
- Kinetochore CCAN complex: located in, NAS PMID:32976599
- Kinetochore MIS12 complex: located in, IDA PMID:20723757
- Ku70:Ku80 complex: is active in, IDA PMID:8754818
- LAS1 RNA processome complex: located in, NAS PMID:26638174
- LSM2-8 complex: located in, IDA PMID:18029398
- Mating-type MATalpha1-MCM1 complex: located in, IDA PMID:10704439; IC PMID:15118075
- Mating-type MATalpha2-MATa1 complex: located in, IC PMID:15598821
- Mating-type MATalpha2-MCM1 complex: located in, IC PMID:9121436
- MBP transcription complex: is active in, HDA PMID:11914276; IDA PMID:12697814
- MCM complex: is active in, IC PMID:37872142 | located in, IC PMID:20484375
- MER2-MEI4-REC114 meiotic recombination initiation complex: located in, NAS PMID:16783010
- MET4-MET28-MET31 sulfur metabolism transcription factor complex: located in, IC PMID:22438580
- MET4-MET28-MET32 sulfur metabolism transcription factor complex: is active in, IDA PMID:8665859
- MEX67-MTR2 mRNA nuclear export factor complex: located in, NAS PMID:10952996
- MIS complex: located in, TAS PMID:37490041
- Mitotic checkpoint complex, CDC20-MAD2 subcomplex: located in, IC PMID:15879521
- MLH1-MLH3 endonuclease complex: located in, NAS PMID:10570173
- MOT1-TBP transcription regulation complex: located in, NAS PMID:27255709
- MPP10 complex: located in, IC PMID:19482034
- mRNA capping enzyme complex: located in, IC PMID:15226422
- mRNA cleavage factor complex CFI: located in, IC PMID:11344258
- MRX double-strand break repair complex: located in, IDA PMID:27746018
- MutLalpha endonuclease complex: located in, NAS PMID:10570173
- MutLbeta endonuclease complex: located in, NAS PMID:10570173
- Negative cofactor 2 transcriptional regulator complex: located in, NAS PMID:11283253
- NineTeen complex: located in, IC PMID:16357217
- NOP14-NOC4 complex: located in, NAS PMID:29054886
- NOP8 60s ribosome pre-assembly complex: located in, NAS PMID:17145778
- NRD1 snoRNA termination complex: located in, NAS PMID:18342605
- NuA3 histone acetyltransferase complex: located in, NAS PMID:17157260
- NuA4 histone acetyltransferase complex: located in, NAS PMID:24843044
- Nuclear cap-binding complex: located in, IDA PMID:10733586
- Nuclear meiotic cohesin complex: located in, NAS PMID:20230747
- Nuclear mitotic cohesin complex: located in, NAS PMID:11983169
- Nuclear origin recognition complex: located in, EXP PMID:16824194
- Nuclear/nucleolar exosome complex, DIS3-RRP6 variant: located in, IDA PMID:10465791
- Nucleosome, variant HTA1-HTB1: located in, NAS PMID:11566884
- Nucleosome, variant HTA1-HTB2: located in, NAS PMID:11566884
- Nucleosome, variant HTA2-HTB1: located in, NAS PMID:11566884
- Nucleosome, variant HTA2-HTB2: located in, NAS PMID:11566884
- Nucleosome, variant HTZ1-HTB1: located in, NAS PMID:11000274
- Nucleosome, variant HTZ1-HTB2: located in, NAS PMID:11000274
- Nucleotide excision repair factor 2 complex: located in, IC PMID:25562780
- Nucleotide excision repair factor 4 complex: located in, IC PMID:18996839
- Nucleotide-excision repair factor 1 complex: located in, IC PMID:8621533
- PAF1 complex: located in, IC PMID:12876294
- PCL5-PHO85 kinase complex: located in, IDA PMID:19218424
- PCL7-PHO85 kinase complex: located in, IDA PMID:16611745
- PCNA homotrimer: located in, IDA PMID:15282802
- Piccolo NuA4 histone acetyltransferase complex: located in, IDA PMID:21984211
- PIP2-OAF1 transcription factor complex: located in, IDA PMID:12748191
- Rad17-Mec3-Ddc1 checkpoint clamp complex: located in, NAS PMID:12604797
- RAD53-ASF1 complex: located in, IDA PMID:27222517
- RAD6-RAD18 ubiquitin ligase complex: located in, IC PMID:9287349
- RAP1-GCR1 transcription activation complex: located in, NAS PMID:8508768
- RAP1-GCR1-GCR2 transcription activation complex: located in, NAS PMID:11333224
- RAT1-RAI1 RNA polymerase II termination complex: located in, NAS PMID:25722373
- RecQ helicase-Topo III complex: located in, IC PMID:22885009
- Replication fork protection complex: located in, IDA PMID:16418273
- Replication protein A complex: is active in, IDA PMID:34741010
- RES complex: located in, IMP PMID:15565172
- RIX1 complex: located in, IC PMID:22421151
- RNA polymerase I core factor complex: located in, NAS PMID:25132180
- RNA polymerase I upstream activating factor complex: located in, NAS PMID:11500378
- RNase H2 complex: located in, IC PMID:22004424
- RPD3L histone deacetylase complex: located in, NAS PMID:22177115
- RPD3S histone deacetylase complex: located in, NAS PMID:9512514
- RSC chromatin remodelling complex, variant RSC2: is active in, IC PMID:37894925
- RTG transcription factor complex: located in, IDA PMID:10848632
- RTT107: is active in, IBA | located in, HDA PMID:14562095; NAS PMID:16267268; HDA PMID:22842922; IEA
- SAGA complex: located in, TAS PMID:15647753
- SAW1-RAD1-RAD10 endonuclease complex: located in, NAS PMID:24565838
- SBF transcription complex: located in, NAS PMID:10490612
- SCF-Cdc4 ubiquitin ligase complex: located in, IC PMID:14747994
- SCF-Grr1 ubiquitin ligase complex: located in, IDA PMID:11080155
- SCF-MET30 E3 ubiquitin ligase complex: located in, IC PMID:12150908
- SCF-Ufo1 ubiquitin ligase complex: located in, IDA PMID:14506225
- SDS22-GLC7 phosphatase complex: located in, IDA PMID:11801737
- SDS22-GLC7-YPI1 phosphatase complex: located in, IDA PMID:17142459
- Separin-securin complex: located in, IDA PMID:12123570
- SET3C histone deacetylase complex: located in, IDA PMID:11711434
- Shu complex: located in, IC PMID:39647428
- SLIK (SAGA-like) complex: located in, NAS PMID:15647753
- SLX4-RAD1-RAD10 endonuclease complex: located in, IC PMID:17636031
- Slx5-Slx8 SUMO-targeted ubiquitin ligase (STUbL) complex: located in, IDA PMID:17020915
- Snf1 protein kinase complex variant GAL83: located in, IDA PMID:11331606
- SNT2C histone deacetylase complex: located in, NAS PMID:23878396
- Spliceosomal commitment complex: located in, NAS PMID:9150140
- SPT4-SPT5 transcription elongation factor complex: located in, IPI PMID:26945063
- Ste12/Dig1/Dig2 transcription regulation complex: is active in, IDA PMID:19159085; IDA PMID:9094309
- SUM1-RFM1-HST1 histone deacetylase complex: located in, IMP PMID:18990212
- SUMO activating enzyme complex: located in, IC
- Swr1 chromatin remodelling complex: located in, TAS PMID:24034246
- Tec1/Ste12/Dig1 transcription regulation complex: is active in, IDA PMID:19159085; IDA PMID:19218425; IDA PMID:9094309
- TEL2-TTI1-TTI2 complex: located in, NAS PMID:28827813
- Telomerase holoenzyme complex: located in, IC PMID:10506558
- Telosome complex: located in, IC PMID:23746845
- THO complex: located in, IC PMID:22314234
- TRAMP complex variant 4-1: located in, IC PMID:32561742
- TRAMP complex variant 4-2: located in, IC PMID:32561742
- TRAMP complex variant 5-1: located in, IC PMID:32561742
- Transcription factor TFIIA complex: located in, IDA PMID:1546313
- TREX complex: located in, IC PMID:11979277
- trm8-trm82 tRNA (guanine-N(7)-)-methyltransferase: located in, TAS PMID:23633143
- tRNA (adenine(58)-N(1))-methyltransferase complex: located in, IDA PMID:10330157
- U1 small nuclear ribonucleoprotein complex: located in, NAS PMID:2529976
- U2 small nuclear ribonucleoprotein complex: located in, NAS PMID:16618970
- U4 small nuclear ribonucleoprotein complex: located in, NAS PMID:11720284
- U4/U6 small nuclear ribonucleoprotein complex: located in, NAS PMID:11720284
- U4/U6.U5 tri-small nuclear ribonucleoprotein complex: located in, NAS PMID:11720284
- U5 small nuclear ribonucleoprotein complex: located in, NAS PMID:11720284
- U6 small nuclear ribonucleoprotein complex: located in, IPI PMID:11720284
- ZZS complex: is active in, IDA PMID:39405359
- [Cu-Zn] Superoxide dismutase complex: is active in, IDA PMID:18977757
